# negative regulation of filamentous growth of a population of unicellular organisms in response to biotic stimulus

Organism: Candida tropicalis MYA-3404
Source: Gene Ontology annotations
Aspect: biological process
Evidence codes: IEA electronic annotation

Any process that stops, prevents or reduces the frequency, rate or extent of filamentous growth of a population of unicellular organisms in response to biotic stimulus.

Genes annotated directly (2):
- RGD1 (Rgd1p): acts upstream of or within, IEA
- HOG1 (mitogen-activated protein kinase): acts upstream of or within, IEA

Identifier: GO:1900444
Synonyms: down regulation of filamentous growth of a population of unicellular organisms in response to biotic stimulus; down-regulation of filamentous growth of a population of unicellular organisms in response to biotic stimulus; downregulation of filamentous growth of a population of unicellular organisms in response to biotic stimulus
Parent terms: is a negative regulation of response to biotic stimulus; is a negative regulation of filamentous growth of a population of unicellular organisms; is a regulation of filamentous growth of a population of unicellular organisms in response to biotic stimulus
Regulates: negatively regulates filamentous growth of a population of unicellular organisms in response to biotic stimulus
